decreased spatial extent of interphase microtubule polymerization
Schizosaccharomyces pombe, PomBase single-locus phenotype annotations

A cellular process phenotype observed in the vegetative growth phase of the life cycle in which cytoplasmic microtubule polymerization, i.e. the addition of tubulin dimers to the plus end of a cytoplasmic microtubule during interphase of the mitotic cell cycle, does not continue until microtubules reach the ends of the cell.

Identifier: FYPO:0005463
Synonyms: decreased growth of interphase microtubules to cell end; decreased spatial extent of cytoplasmic microtubule polymerization during mitotic interphase; decreased spatial extent of interphase cytoplasmic microtubule polymerization; decreased spatial extent of interphase microtubule growth; decreased spatial extent of interphase microtubule polymerisation
Parent terms: is a abnormal microtubule polymerization during vegetative growth

Genes whose perturbation gives this phenotype (1):
- tea2 (kinesin family plus-end directed microtubule motor Tea2): tea2-T225N (amino_acid_mutation, Not assayed or wild type, microscopy) PMID:12894167; tea2delta (deletion, microscopy) PMID:12894167; tea2-G364A (amino_acid_mutation, Not assayed or wild type, microscopy) PMID:12894167
